Organism: Homo sapiens
Source: DGIdb

Targets (7):
- ALK (ALK receptor tyrosine kinase): inhibitor; GuideToPharmacology
- FER (FER tyrosine kinase): inhibitor; GuideToPharmacology
- FES (FES proto-oncogene, tyrosine kinase): inhibitor; GuideToPharmacology
- LTK (leukocyte receptor tyrosine kinase): inhibitor; GuideToPharmacology
- MAP3K9 (mitogen-activated protein kinase kinase kinase 9): inhibitor; GuideToPharmacology
- NTRK2 (neurotrophic receptor tyrosine kinase 2): inhibitor; GuideToPharmacology
- ROS1 (ROS proto-oncogene 1, receptor tyrosine kinase): inhibitor; GuideToPharmacology

Compound: COMPOUND 8E [PMID: 24432909]
